Organism: Homo sapiens
Source: Enrichr library Azimuth 2023
Set type: marker genes of a cell type
Resource: https://azimuth.hubmapconsortium.org/

Genes (9):
CLNK DGKI IL18 LINC01187 NEBL PDZD2 PPM1E SLC26A4 SLC35F3

Gene set: Kidney-L3-Intercalated Type B
